# cell motility

Organism: Homo sapiens
Source: Gene Ontology annotations
Aspect: biological process
Further genes annotated only to more specific terms: 955
Evidence codes: IBA biological aspect of ancestor; IDA direct assay; IEA electronic annotation; IEP expression pattern; IGI genetic interaction; IMP mutant phenotype; ISS sequence or structural similarity; NAS non-traceable author statement; TAS traceable author statement

Any process involved in the controlled self-propelled movement of a cell that results in translocation of the cell from one place to another.

Genes annotated directly (25):
- CLRN1 (clarin 1): acts upstream of or within, IDA PMID:19423712
- ELMO1 (engulfment and cell motility 1): involved in, IGI with UniProtKB:Q8STE5 PMID:11595183
- ETS1 (ETS proto-oncogene 1, transcription factor): involved in, IMP PMID:15247905
- ITGB4 (integrin subunit beta 4): involved in, IMP PMID:19403692; IEA
- IGSF8 (immunoglobulin superfamily member 8): involved in, NAS PMID:11504738
- PHACTR1 (phosphatase and actin regulator 1): involved in, IMP PMID:22976292; IBA
- MMP14 (matrix metallopeptidase 14): involved in, TAS PMID:14645246; IEA
- ENG (endoglin): involved in, IMP PMID:18223685
- ACTB (actin beta): involved in, IMP PMID:6202424; IBA
- PTK2 (protein tyrosine kinase 2): involved in, TAS PMID:15725728
- RAC1 (Rac family small GTPase 1): involved in, IDA PMID:19403692
- CD34 (CD34 molecule): involved in, IEP PMID:17261663
- DST (dystonin): involved in, IMP PMID:19403692
- SRPX2 (sushi repeat containing protein X-linked 2): involved in, IDA PMID:19065654
- TGFBR1 (transforming growth factor beta receptor 1): involved in, IMP PMID:18625725
- SCN11A (sodium voltage-gated channel alpha subunit 11): involved in, IEA
- IER2 (immediate early response 2): involved in, IMP PMID:22120713
- DRC4 (dynein regulatory complex subunit 4): involved in, IEA
- PLEC (plectin): involved in, IEA
- FSCN1 (fascin actin-bundling protein 1): involved in, IDA PMID:9571235
- CTTN (cortactin): involved in, ISS; IEA
- SKI (SKI proto-oncogene): involved in, NAS PMID:14583455
- EPHA2 (EPH receptor A2): involved in, IMP PMID:26158630
- LRATD1 (LRAT domain containing 1): involved in, IMP PMID:16820875; IBA
- ADAM17 (ADAM metallopeptidase domain 17): involved in, IEA; ISS PMID:10433800

Genes annotated directly: involved in, IBA (9):
ACTBL2, ACTG1, ACTL8, BRK1, POTEE, POTEF, POTEI, POTEJ, POTEKP

Identifier: GO:0048870
Synonyms: cell locomotion; movement of a cell
Parent terms: is a cellular process
Child terms with annotated genes: cilium or flagellum-dependent cell motility (220); cell migration (744); cell motility involved in cerebral cortex radial glia guided migration (5); cytoplasmic actin-based contraction involved in cell motility (3); actin polymerization-dependent cell motility (7); sperm motility (206)
